Organism: Homo sapiens
Source: ChEA3 tissue library, muscle
Content: genes co-expressed with the factor in samples of this tissue

Co-expressed genes (300):
VDR, CSGALNACT2, SSH1, TSHZ3, RASA1, WWTR1, PARVA, MAP1A, SFXN3, GRAMD2B, FADS3, CHST15, SEPTIN11, ACVR1, LIMK2, BACE2, CASS4, FCHSD2, VGLL3, ABHD2, CCNY, SPATS2L, MYOF, DOK3, SGMS2,
HSPA12A, RNF24, PNPLA3, LIMA1, LIMS1, CHD3, CLIC4, FMNL1, AZIN2, NDST1, NFE2L2, OSMR, ZEB2, STK38, FOSL2, ADAMTS2, TGOLN2, STK10, PTPN12, ABL2, TMEM165, STARD13, FRMD6, PEA15, GLIS3,
ATP10A, ARHGEF2, CDC42EP1, GGCX, GPR153, PLK3, ZNF668, UCK2, TRIO, ARNT2, TRAM2, NDEL1, MFSD2A, RAP1B, TMEM248, PRUNE2, PHETA2, CDK2AP1, SEC24D, DYNC1LI2, RBP5, NTM, PKD2, SPARC, RIPK1,
ZSWIM6, DAB2, GSDME, AHRR, ZMAT3, AGFG1, DDX5, MICAL1, USP12, PVR, AC108463.2, DENND2B, MRC2, ANKRD13A, RAPH1, FN1, CD44, CH507-42P11.2, TAS1R1, SRPK2, LTBP2, TBC1D2B, FNDC3B, SCN8A, PPP1R18,
DCLK1, TMEM43, TGIF1, KRT80, CAMKK2, SLC44A3, TAMALIN, PLEKHG5, DGKA, ATP1B3, COL1A2, CERKL, STX2, AQP3, ADAM12, SERPINB8, TULP3, UBASH3B, ACTR3, MAMDC2, NNMT, MAP3K7CL, PURB, S100A16, RASA3,
CALHM5, GALNT10, HEYL, ECM1, ITGA4, RGMB, LFNG, VPS37B, CEP170B, MYO5A, TTC7A, FYN, TUBB6, SWAP70, BCAS1, MRAS, ARF6, GLS, SEC31A, MMP11, IGSF23, SH3PXD2B, HES6, KIF5B, MYO1E,
JAM3, PXDC1, TCP11L1, SH3PXD2A, MYO1C, ADAMTS7, SRPX2, MAP4K5, IL4R, BIN3, ALDH1L2, LOXL1, VASH2, LDLRAD3, MYO1B, MAP3K8, APPL2, CTTNBP2NL, S100A4, CDR2, MYMK, AIDA, AC010878.3, MSC, UBE2Z,
SULF1, MYD88, ADAMTS14, CARS1, GAL3ST4, NTNG2, TMX3, RUNX2, ABL1, SRP68P3, F13A1, TBC1D10A, PDLIM4, AC093616.4, EXOG, SLC41A2, NAGK, ACSL4, ADGRA1, RASSF4, MFAP5, CYTH3, RABGEF1, SLC24A1, ITGA11,
CERCAM, CORO1C, EVC, CEACAM16, SEC63, CD82, ADGRE5, EGR3, FOLR1, DSTNP1, TNFRSF1A, RP11-295K3.1, MACF1, GXYLT2, TUBA1A, RP11-443P15.2, CCDC54, TRIM38, OSBPL3, EOGT, IFFO1, SH2B3, SNX18, ELOVL5, PML,
GAB2, SYTL2, CHST3, CNN3, THBS1, ZC3H7A, CH507-42P11.8, SLC36A1, CDC50A, PRKX, CALHM2, CBLB, ADAMTS5, SLC6A6, PCDHGC5, SPSB1, AFAP1, PALLD, CYP1B1, CSF1, GASK1B, CSDC2, CLCF1, C14orf132, HIVEP3,
CALD1, ELF4, TRIM62, RP2, KCNH1, PIPOX, ANTXR1, ARFGAP3, TRAM1, HHAT, TOR1A, TTC21A, CPQ, WDFY2, ITGA6, EMP1, MYH9, JAM2, SIPA1L1, COL8A2, BMP1, TRAF5, NHS, XG, KDSR,
PRDM8, CASP4, NUMBL, ADAM10, ITGB5, MAN2B2, MTHFD1L, RP11-1166P10.1, KANK2, WIPF1, DSE, KLF6, INF2, FCHSD1, LRP1, CNOT12, CLBA1, ITGBL1, MPV17, RHOA, ATOSB, ITPRIPL2, CMIP, CYRIA, TRAF3IP2

Transcription factor: RUNX1 (RUNX family transcription factor 1)
